GO term: ciliary inversin compartment
Species: Homo sapiens
Database: Gene Ontology annotations
Description: Proximal part of the ciliary shaft to which the inversin protein (also called Inv) specifically localizes. The inversin compartment appears to have a different protein composition than the rest of the cilium, although there is no structure that separates it form the distal part of the cilium.
Identifier: GO:0097543
Synonyms: cilial inversin compartment; cilium inversin compartment; flagellar inversin compartment; flagellum inversin compartment; Inv compartment of the cilium
Parent terms: is a cellular anatomical structure; part of cilium
Aspect: cellular component
Evidence codes: IBA biological aspect of ancestor; IEA electronic annotation

Genes annotated directly (2):
- NPHP3 (nephrocystin 3): is active in, IBA | located in, IEA
- NEK8 (NIMA related kinase 8): located in, IEA
